Organism: Homo sapiens
Source: miEAA, NPInter mature

microRNAs (25):
hsa-miR-424-3p, hsa-miR-195-3p, hsa-miR-200b-3p, hsa-miR-331-3p, hsa-miR-15a-3p, hsa-miR-548d-3p, hsa-miR-30d-3p, hsa-miR-30a-3p, hsa-miR-744-3p, hsa-miR-144-3p, hsa-miR-892c-3p, hsa-miR-497-3p, hsa-miR-429, hsa-miR-30c-1-3p, hsa-miR-200c-3p, hsa-miR-2054, hsa-miR-548c-3p, hsa-miR-16-1-3p, hsa-miR-30e-3p, hsa-miR-452-3p, hsa-miR-6838-5p, hsa-miR-30b-3p, hsa-miR-4676-3p, hsa-miR-6835-3p, hsa-miR-15b-3p

microRNA set: NCS1
